Gene set: ATP6V1B2
Species: Homo sapiens
Database: Harmonizome dataset Pathway Commons Protein-Protein Interactions
Description: ATPase, H+ transporting, lysosomal 56/58kDa, V1 subunit B2. This gene encodes a component of vacuolar ATPase (V-ATPase), a multisubunit enzyme that mediates acidification of eukaryotic intracellular organelles. V-ATPase dependent organelle acidification is necessary for such intracellular processes as protein sorting, zymogen activation, receptor-mediated endocytosis, and synaptic vesicle proton gradient generation. V-ATPase is composed of a cytosolic V1 domain and a transmembrane V0 domain. The V1 domain consists of three A, three B, and two G subunits, as well as a C, D, E, F, and H subunit. The V1 domain contains the ATP catalytic site. The protein encoded by this gene is one of two V1 domain B subunit isoforms and is the only B isoform highly expressed in osteoclasts. [provided by RefSeq, Jul 2008] (NCBI Entrez Gene Database, 526)
Link: http://www.ncbi.nlm.nih.gov/gene/526
Set type: interacting protein
Association: protein-protein associations from low-throughput or high-throughput protein-protein interaction data
Measurement: association by data aggregation

Genes (1465):
A2M, AARS1, ABCD1, ABCF1, ABCF3, ABI1, ABR, ACACA, ACAP2, ACLY, ACOT11, ACOT13, ACOT8, ACSF2, ACSL4, ACSS2, ACTA2, ACTB, ACTBL2, ACTG1, ACTG2, ACTN1, ACTN2, ACTN3, ACTN4,
ACTR3, ADAM10, ADK, ADRM1, AFDN, AFG3L2, AGK, AGPAT5, AGR2, AHCY, AHCYL1, AHNAK, AIDA, AIMP1, AIMP2, AKR1C1, AKT1S1, ALAD, ALDH18A1, ALDH1B1, ALDH1L2, ALDH2, ALDOA, ALPP, ALYREF,
ANAPC7, ANKFY1, ANKRD11, ANP32B, ANPEP, ANXA1, ANXA11, ANXA2, ANXA3, ANXA4, ANXA5, ANXA6, ANXA7, ANXA9, AP1B1, AP1G1, AP1M2, AP1S1, AP2A1, AP2A2, AP2B1, AP2M1, AP3B1, AP3D1, AP3M1,
AP3S1, APEH, APEX1, APOBEC3C, APOD, APPL2, ARAF, ARAP1, ARAP3, ARCN1, ARF1, ARF4, ARF6, ARFGEF1, ARFGEF2, ARFRP1, ARHGAP1, ARHGAP17, ARHGAP18, ARHGAP35, ARHGAP4, ARHGAP8, ARHGDIB, ARHGEF1, ARHGEF10L,
ARHGEF2, ARHGEF26, ARHGEF7, ARL1, ARL15, ARL2, ARL5A, ARL6IP1, ARL8A, ARL8B, ARPC3, ARPC4, ARRB1, ASAH1, ASPSCR1, ATAD1, ATAD3A, ATAD3C, ATG3, ATG5, ATG7, ATL3, ATM, ATP1A1, ATP1A2,
ATP1A3, ATP1A4, ATP2A1, ATP2A2, ATP2A3, ATP2B1, ATP2B2, ATP2B3, ATP2B4, ATP4A, ATP5F1A, ATP5F1B, ATP5F1C, ATP6V0A1, ATP6V0C, ATP6V0D1, ATP6V1A, ATP6V1B1, ATP6V1C1, ATP6V1C2, ATP6V1D, ATP6V1E1, ATP6V1F, ATP6V1G1, ATP6V1H,
ATR, ATXN10, AXIN1, AZU1, BABAM2, BAG2, BAG6, BAIAP2, BANF1, BAZ1A, BAZ1B, BCAP29, BCAP31, BCCIP, BET1, BIN1, BLOC1S1, BLOC1S2, BLOC1S4, BLOC1S5, BLOC1S6, BMP2K, BNIP1, BPNT1, BROX,
BUB3, BZW1, BZW2, C11ORF48, C11orf58, C1QBP, CAB39, CACYBP, CADPS2, CALM1, CALR, CAMK2D, CAND1, CANX, CAP1, CAPG, CAPN2, CAPN6, CAPZA1, CAPZA2, CAPZB, CARD9, CARS1, CASK, CASP10,
CASP3, CAT, CBS, CBX3, CCDC22, CCDC50, CCND1, CCT2, CCT3, CCT4, CCT5, CCT6A, CCT7, CCT8, CD46, CD63, CD9, CDC23, CDC37, CDC42, CDC42BPB, CDC42BPG, CDC42SE2, CDC5L, CDIPT,
CDK1, CDK11A, CDK4, CDK5, CELF2, CENPV, CES2, CFL1, CHD3, CHD4, CHEK1, CHI3L1, CHMP1A, CHMP1B, CHMP2A, CHMP2B, CHMP3, CHMP4B, CHMP5, CHMP6, CHP1, CIB1, CISD2, CKAP4, CKAP5,
CKMT1A, CLASP2, CLCN7, CLGN, CLIC2, CLIC5, CLN5, CLNS1A, CLPB, CLTA, CLTB, CLTC, CLTCL1, CNN2, CNOT1, CNOT10, CNOT11, CNOT3, CNPY3, COASY, COG1, COG3, COG4, COG5, COG6,
COLGALT1, COMMD3, COMMD5, COMT, COPA, COPB1, COPB2, COPE, COPG1, COPG2, COPS2, COPS3, COPS4, COPS5, COPS6, COPS7A, COPS7B, COPS8, COPZ1, CORO1B, CORO1C, CORO7, CPLX1, CPNE1, CPNE3,
CPSF6, CPSF7, CPT1A, CRMP1, CSDE1, CSE1L, CSK, CSNK1A1, CSNK1D, CSNK2A1, CSNK2A2, CSNK2B, CSTF3, CTNNB1, CTNND1, CTPS1, CTPS2, CTSA, CTSD, CTSG, CUL2, CUL3, CUL4A, CUL4B, CUX1,
CYFIP1, CYFIP2, CYP11A1, CYP19A1, CYRIA, CYRIB, DAB2, DARS1, DCTN2, DCTN3, DDB1, DDOST, DDX1, DDX18, DDX47, DDX6, DGKK, DGKQ, DHCR24, DHCR7, DHX15, DHX30, DHX9, DIAPH1, DIDO1,
DIMT1, DLD, DLST, DNAAF5, DNAJA1, DNAJA2, DNAJB1, DNAJC13, DNAJC5, DNAJC9, DNM1, DNM1L, DNM2, DNM3, DNMBP, DOCK1, DOCK5, DOCK6, DOCK8, DOP1B, DPYSL2, DRG1, DST, DSTN, DTNBP1,
DTYMK, DUSP3, DYNC1H1, DYNC1I2, DYNC1LI1, DYNC1LI2, DYNLL1, DYNLRB1, ECPAS, ECSIT, EEF1B2, EEF1D, EEF1G, EEF2, EFHD2, EFTUD2, EGFR, EHD1, EHD4, EIF2B1, EIF2B2, EIF2B3, EIF2B4, EIF2B5, EIF2D,
EIF2S3, EIF3B, EIF3D, EIF3F, EIF3H, EIF3K, EIF4A1, EIF4A2, EIF4G1, EIF4G3, EIF4H, EIF5, EIF5B, ELAVL1, ELMO1, ELMO2, ELMO3, EMG1, ENO1, EPB41, EPB41L2, EPB41L5, EPHA2, EPHB2, EPN1,
EPRS1, EPS15, EPS8, EPS8L2, EPS8L3, ERBB3, ERBIN, ERGIC1, ERGIC2, ERGIC3, ERLIN1, ERLIN2, ESYT1, ESYT2, EXOC1, EXOC2, EXOC3, EXOC4, EXOC5, EXOC6, EXOC7, EXOC8, EXPH5, EZR, FAF2,
FANCD2, FANCI, FAR1, FARSB, FASN, FAU, FCSK, FDFT1, FEN1, FERMT1, FERMT3, FGD3, FGD4, FIG4, FKBP8, FLII, FLNA, FLNB, FLNC, FLOT1, FLOT2, FN1, FNBP1L, FNTA, FNTB,
FRMPD3, FSCN1, FTH1, FUBP1, FUS, G6PD, GAA, GADD45GIP1, GALC, GALE, GALK1, GANAB, GAPDH, GAPVD1, GAR1, GARS1, GART, GBA1, GBF1, GDI1, GDI2, GFPT1, GFPT2, GGH, GIGYF2,
GLB1, GLMN, GLRX3, GLUD1, GLYR1, GM2A, GMPPB, GMPS, GNA11, GNA12, GNA13, GNAI1, GNAI2, GNAI3, GNAL, GNAO1, GNAQ, GNAS, GNAT3, GNB1, GNE, GOLGA7, GOLIM4, GOLPH3, GOLPH3L,
GOLT1B, GOPC, GOSR1, GOSR2, GPA33, GPN1, GPRC5A, GRB2, GRIPAP1, GRK2, GRK3, GRTP1, GSK3B, GSTK1, GSTO1, GTPBP1, GTPBP4, GUSB, H1-5, H2AC1, H2AZ2, H2BC11, H2BC12L, HADHA, HADHB,
HARS1, HAT1, HAUS1, HAUS3, HAX1, HCFC1, HDAC1, HDLBP, HEATR3, HGS, HIP1, HIP1R, HLA-B, HLA-C, HMGA1, HMGB1, HMGB2, HNRNPD, HNRNPDL, HNRNPF, HNRNPH1, HNRNPH2, HNRNPK, HNRNPM, HNRNPR,
HOOK1, HOOK2, HSP90AA1, HSP90AA2P, HSP90AA4P, HSP90AB1, HSP90AB2P, HSP90AB4P, HSP90B1, HSPA1B, HSPA5, HSPA9, HSPD1, HSPG2, HTT, HUWE1, HYOU1, IARS1, IDH1, IDH2, IDI1, IFRD1, IGF2BP3, IGF2R, IKBIP,
IKBKB, IKBKG, ILF3, ILK, ILKAP, IMMT, IMPDH2, INTS2, IPCEF1, IPO4, IPO5, IPO7, IPO8, IPO9, IQGAP1, IQGAP2, IQGAP3, IRF9, IST1, ITGA4, ITGA5, ITGAV, ITGB1, ITGB2, ITPK1,
JAK1, JUP, KANK2, KARS1, KCTD12, KHDRBS1, KHSRP, KIDINS220, KIF11, KIF1A, KIF20B, KIF2A, KIF4A, KIF5A, KIF5B, KIF5C, KIFC1, KLC1, KLC2, KLC4, KNTC1, KPNA2, KPNB1, KRT1, KRT10,
KRT18, KRT2, KRT31, KRT5, KTN1, LAMP1, LAMP2, LAMTOR1, LAMTOR3, LANCL1, LAP3, LARS1, LASP1, LCP1, LDHA, LDHB, LEMD3, LGALS1, LGALS4, LGMN, LGR5, LIN7C, LMAN2, LMO7, LPCAT1,
LPCAT2, LRBA, LRCH4, LRP10, LRPPRC, LRRC59, LRRC8C, LSG1, LSM12, LTN1, LYN, M6PR, MACF1, MAD2L1, MAOA, MAP1S, MAP2K2, MAP2K3, MAP2K4, MAP4, MAP7, MAPK1, MAPK13, MAPK14, MAPK3,
MAPK7, MAPK8, MAPK8IP3, MAPKAPK2, MAPKAPK3, MAPRE1, MARK2, MARS1, MCM2, MCM3, MCM4, MCM6, MDH2, MDN1, MINPP1, MITD1, MOB1B, MOGS, MON2, MOSPD2, MPO, MPP1, MROH1, MRPL13, MRPS23,
MRPS28, MRPS34, MRPS6, MRTO4, MSH2, MSH6, MSN, MTA2, MTOR, MVB12A, MVP, MX1, MYH10, MYH11, MYH14, MYH9, MYL12B, MYL4, MYL6, MYL6B, MYO1B, MYO1C, MYO1D, MYO1E, MYO1F,
MYO3B, MYO6, MYO7B, MYOF, NAA15, NAAA, NACA, NADSYN1, NAGLU, NAP1L1, NAPA, NAPG, NARS1, NAT10, NCAPG, NCBP1, NCKAP1, NCKAP1L, NCSTN, NDUFA2, NDUFA5, NDUFA9, NDUFS1, NDUFS3, NDUFV2,
NECAP2, NEDD1, NEDD4, NEK6, NEK9, NEU1, NF1, NF2, NHP2, NIBAN1, NIBAN2, NKIRAS2, NOMO1, NONO, NOP58, NPM1, NRAS, NRBP1, NRDC, NSF, NSMCE3, NTPCR, NUCLEOLIN, NUDC, NUP155,
NUP205, NUP210, NUP50, OGDH, OGDHL, OLA1, OPLAH, OSBP, OSBPL10, OSBPL11, OSBPL3, OSBPL8, OTULINL, OXSR1, PA2G4, PABPC1, PABPC3, PABPC4, PACSIN2, PAFAH1B2, PAICS, PAN2, PBDC1, PCBP1, PCBP2,
PCMT1, PCNA, PCTP, PCYOX1, PDAP1, PDCD10, PDCD4, PDCD5, PDCD6, PDCD6IP, PDE3A, PDHA1, PDHB, PDIA3, PDIA6, PDLIM5, PDS5A, PDS5B, PDXK, PDZD8, PELP1, PFKFB2, PFKL, PFKM, PFKP,
PGAM5, PGK1, PHB1, PHB2, PHGDH, PHLDA2, PHLDA3, PI4KA, PICALM, PICK1, PIK3C2B, PIK3R1, PIK3R4, PIN1, PIP4K2C, PITPNA, PITPNB, PITPNM1, PKM, PKN2, PKP4, PLA2G4A, PLA2G4B, PLAA, PLBD1,
PLCB3, PLCD3, PLEC, PLEK2, PLEKHA1, PLEKHA2, PLEKHA5, PLEKHA7, PLEKHF2, PLEKHG3, PLEKHH1, PLIN3, PLOD1, PLS1, PLS3, PMF1, POLD1, POLR1C, POLR2A, POLR2B, POLR2C, PPA2, PPIA, PPIB, PPID,
PPL, PPM1A, PPM1B, PPP1CA, PPP1CB, PPP1CC, PPP1R7, PPP1R9B, PPP2CA, PPP2CB, PPP2R1A, PPP2R1B, PPP2R2A, PPP4R3A, PPP5C, PPT1, PRAF2, PRDX1, PRDX3, PRDX6, PRKAA1, PRKAB1, PRKACA, PRKACB, PRKAG1,
PRKAR2A, PRKCA, PRKCB, PRKCD, PRKDC, PRMT1, PRMT5, PRPF19, PRPF4, PRPS2, PRR4, PRTN3, PSAP, PSEN1, PSMA2, PSMA5, PSMA6, PSMB1, PSMB2, PSMB3, PSMB5, PSMC3, PSMC4, PSMC5, PSMC6,
PSMD1, PSMD11, PSMD12, PSMD13, PSMD14, PSMD2, PSMD3, PSMD6, PSMD7, PSMG1, PSMG2, PTER, PTGES3, PTK2, PTK2B, PTP4A1, PTPN1, PTPN6, PTPN9, PUF60, PYGB, QARS, QKI, RAB10, RAB11A,
RAB11B, RAB13, RAB14, RAB15, RAB17, RAB18, RAB19, RAB1A, RAB1B, RAB20, RAB21, RAB22A, RAB23, RAB25, RAB2A, RAB33B, RAB35, RAB3GAP1, RAB3GAP2, RAB43, RAB5A, RAB5B, RAB5C, RAB6A, RAB7A,
RAB8A, RAB9A, RABAC1, RABEP1, RABL2A, RABL3, RABL6, RAC1, RAC2, RACGAP1, RACK1, RAE1, RALA, RALB, RALY, RAN, RANBP1, RANBP17, RANGAP1, RAP1A, RAP1B, RAP1GDS1, RAP2B, RAPGEF4, RARS1,
RASL11A, RB1, RBBP4, RBM12, RBX1, RCC1, RCC2, RDX, REPS1, RHEB, RHOA, RHOF, RHOG, RHOT1, RHOT2, RIC8A, RIF1, RIGI, RIMS1, RIN1, RINT1, RMND1, RNH1, RNPEP, ROCK1,
RPA1, RPA2, RPL10A, RPL12, RPL13A, RPL14, RPL15, RPL21, RPL23A, RPL24, RPL27A, RPL28, RPL29, RPL31, RPL35, RPL36, RPL4, RPL5, RPL6, RPL7, RPL8, RPLP0, RPLP2, RPN1, RPS10,
RPS15, RPS16, RPS23, RPS24, RPS25, RPS26, RPS5, RPS6KA1, RPS6KA2, RPS6KA3, RPS6KA4, RPS6KA5, RPS7, RRAGA, RRAGC, RRAS, RRAS2, RRM1, RSF1, RSU1, RTCB, RTN3, RTRAF, RUFY1, RUVBL1,
RUVBL2, S100A11, SACM1L, SAR1A, SART3, SCAMP1, SCAMP2, SCAMP3, SCAMP4, SCARB2, SCCPDH, SCFD1, SCFD2, SCP2, SCRIB, SCYL1, SDF4, SDHA, SEC22B, SEC23A, SEC23B, SEC24C, SEC31A, SEC61A1, SEC61B,
SEC61G, SEC63, SEL1L, SELENBP1, SEPTIN10, SEPTIN11, SEPTIN14, SEPTIN2, SEPTIN7, SEPTIN8, SEPTIN9, SERBP1, SERPINA3, SERPINB1, SERPINB6, SERPINB8, SERPINH1, SET, SETD3, SF1, SF3A1, SF3A3, SF3B1, SFT2D2, SFT2D3,
SFXN3, SGK3, SGTA, SH2D3A, SH3BP1, SH3GL2, SH3GLB1, SH3GLB2, SHB, SHD, SIGMAR1, SIPA1, SKP1, SLC1A5, SLC25A1, SLC25A12, SLC25A13, SLC25A24, SLC25A33, SLC25A5, SLC25A6, SLC30A9, SLC35F6, SLC3A2, SLC7A5,
SMAD2, SMAD4, SMAP2, SMARCB1, SMC1A, SMC2, SMC3, SMC4, SMCHD1, SMG1, SNAP23, SNAP29, SNAPIN, SND1, SNF8, SNPH, SNRNP70, SNRPA, SNRPB, SNRPD3, SNRPE, SNTB2, SNU13, SNX1, SNX12,
SNX13, SNX14, SNX15, SNX17, SNX2, SNX27, SNX3, SNX4, SNX5, SNX6, SNX7, SNX8, SNX9, SPC25, SPECC1L, SPTAN1, SPTBN1, SQOR, SRI, SRP14, SRP68, SRP72, SRPRA, SRSF1, SRSF3,
SRSF9, SRXN1, SSB, SSBP1, SSRP1, ST13, ST13P4, STAG1, STAM, STAMBPL1, STARD10, STARD5, STARD7, STAT1, STAT3, STAT5A, STAT5B, STAT6, STEAP3, STIP1, STK38, STK39, STOM, STOML2, STON2,
STRN3, STS, STX12, STX16, STX17, STX18, STX3, STX4, STX5, STX7, STX8, STXBP2, STXBP3, SUB1, SULT1A1, SUN2, SUPT16H, SUPT5H, SURF4, SWAP70, SYK, SYNCRIP, SYNE2, SYNJ2BP, TACSTD2,
TAGLN2, TALDO1, TAOK1, TAOK3, TAP1, TAP2, TARS1, TBC1D1, TBC1D10B, TBC1D15, TBC1D17, TBC1D4, TBC1D9B, TEC, TECR, TELO2, TFAM, TFRC, TGFBRAP1, TGM2, TIMM50, TJP1, TJP2, TK1, TKFC,
TKT, TLN1, TLN2, TM9SF1, TMED1, TMED10, TMEM192, TMOD3, TMPO, TNFAIP8, TNK1, TNPO1, TNPO2, TOM1, TP53BP2, TP53I3, TPM3, TPP1, TPR, TPT1, TPX2, TRAP1, TRAPPC3, TRAPPC4, TRAPPC5,
TRIM24, TRIM28, TRIP13, TRMT1, TRMT6, TRRAP, TSC1, TSG101, TTC19, TTC39B, TTC9C, TTI1, TTLL12, TUBA1A, TUBA1C, TUBAL3, TUBB1, TUBB3, TUBB4A, TUBB4B, TUBB6, TUBB8, TUBGCP2, TUFM, TXLNA,
TXLNG, U2AF1, UBA1, UBA2, UBA7, UBC, UBE2C, UBE2L3, UBE2M, UBE2N, UBE2O, UBE2V1, UBE2V2, UBE3C, UBQLN1, UBQLN2, UBXN1, UBXN7, UCHL3, UFC1, UHRF1, ULK3, UNC45A, UNC93B1, UNK,
UQCRC2, URGCP, USE1, USH1C, USO1, USP15, USP34, USP39, USP8, USP9X, VAC14, VAMP3, VAMP7, VAMP8, VAPA, VAPB, VARS1, VASP, VAV2, VCL, VCP, VDAC1, VDAC2, VIPAS39, VPS11,
VPS16, VPS18, VPS25, VPS26A, VPS28, VPS29, VPS33A, VPS33B, VPS35, VPS36, VPS37B, VPS39, VPS45, VPS4A, VPS4B, VPS51, VPS52, VRK1, VSNL1, VTA1, VTI1A, VTI1B, WASF2, WASH2P, WASHC2A,
WASHC4, WASHC5, WASL, WDFY1, WDFY3, WDR11, WDR5, WDR77, WLS, WNK1, XPO1, XPO4, XPO5, XPO7, XPOT, XRCC4, XRCC5, XRCC6, YBX1, YES1, YIF1A, YIF1B, YKT6, YTHDF2, YWHAB,
YWHAE, YWHAG, YWHAH, YWHAQ, YWHAZ, ZBED1, ZFPL1, ZFYVE1, ZFYVE19, ZMPSTE24, ZNRD2, ZW10, ZWILCH, ZWINT, ZYX
